Organism: Homo sapiens
Source: ChEA3, Enrichr query co-occurrence library
Content: the 300 genes that most often appear with the factor in gene lists submitted for enrichment analysis

Co-occurring genes (297):
EGR1, LRIG1, DPYSL2, AURKB, THBS1, MLF2, FOS, NCOA3, SERPINB8, DKK1, HSPA2, CADPS2, GPRC5B, BHLHE40, HOOK2, GDF15, CCN2, PLPPR3, DDIT4, PXDN, SMIM29, PTP4A3, BAMBI, ANK1, CHEK2,
PODXL, CPA4, FGFR1, TGM2, HOOK1, LHFPL3, SLC7A5, RHOU, IGFBP3, ANKRD1, RAB3B, IFIT2, LIMCH1, BMP4, ALDH1A3, ITGA2, PBX1, OLFML2A, ID1, PPL, SERPINE1, PMAIP1, CDKN1A, PEG10, SEMA3A,
ITM2C, PRICKLE1, TINAGL1, HMOX1, PLAU, LMNB1, FA2H, BTG2, AIF1L, TXNIP, CNTNAP2, SGK1, PTGES, FOSL1, FBXO32, ARL4C, CXCL10, NAV2, DLEC1, IGFBP6, IFIT3, UGT8, FHL2, VASH2, ATF3,
BDNF, LPAR1, CACNA1A, CNTN1, SLC7A11, VSNL1, CLDN1, FKBP5, FAM111B, KRT80, TIMP3, OSER1, PLXNA1, DUSP5, PRKCSH, PRSS23, EDN1, PLK2, CCDC80, PADI2, AMOTL2, EGLN3, NDRG1, NEURL1B, CA2,
EPHA2, CAVIN2, REXO2, MTUS1, IRS2, OAS1, VSIG2, ANLN, NEURL1, CHAC1, BIRC5, SCARA3, TENT5B, ANXA3, CD9, CCND1, COBL, IFIT1, METAP2, SLC22A5, CHD6, NPTX1, CELSR1, CXCL8, DNER,
CCN1, CCL2, ID2, AHNAK2, TGFB2, RND3, SLC2A3, PGM2L1, PCDHB16, NT5E, SPOCK1, FZD7, ASS1, ABCA1, JUN, LGALS13, DUSP6, AFAP1L2, SERPINE2, NIBAN1, SFRP1, UNC5B, ITGB4, LGALS3BP, FST,
SYNE3, DDR2, TAGLN, STC2, CDC42EP3, DPYSL3, KIAA1217, COL5A1, DHRS3, TGFA, POPDC1, HHAT, FAM107B, CDC20, CXXC1, ADM, PKP2, TNFRSF21, EPB41L1, ARHGAP22, FLNC, KRT7, MCM10, PLPP3, GADD45A,
KLK6, GJA1, LGALS12, ERBB3, EFEMP1, PGF, SHISA2, GALNT6, SMAD7, LFNG, DUSP10, LAMB3, PSRC1, TGFBR3, SLCO3A1, EFNB2, PLLP, PMEPA1, PLAAT3, FZD9, CAV1, HAS3, HHIP, SGK3, IGFBP5,
FGF13, ID3, SYTL2, MICAL2, CYP2S1, ZCCHC24, JAG1, MYB, KLF5, PAEP, IRS1, S100A4, SH2D5, TYMS, MN1, E2F8, CALB2, KIF11, SCG2, SACK1D, MGLL, ANK3, EGFR, SOX9, STXBP6,
KCTD12, EFHD1, NFE2L3, SCNN1A, NRG1, NCAM1, CITED2, PPP2R2B, MCC, VAV3, CCNA2, INSIG1, EMP1, CDC25A, FADS1, FANCA, CDH19, NPPC, DCLK1, SEMA3C, SYT1, HR, ACTA2, S100A2, TNS1,
ENC1, BCL6, MAP1B, DNMT3B, NELL2, LRATD2, CYP1B1, NGFR, IGSF3, FABP5P1, CLDN11, PTX3, PPARG, FGFR2, LIF, SNAI2, PTGS2, NEBL, GASK1B, CGN, GALNT12, RIMS3, GRHL3, FGFR3, PDK4,
TLR3, CGNL1, TPM1, MATN2, LIPG, CD55, HES6, LAMC2, MRTFA, RASD2, CYFIP2, EPHB3, HELLS, CDCA7, GLIPR2, CREB5, TMCC3, ETV4, ETV1, UHRF1, NEDD4L, KIF20A

Transcription factor: ZNF488 (zinc finger protein 488)
